Gene list: MP_ABNORMAL_SYSTEMIC_ARTERY_MORPHOLOGY
Species: Mus musculus
Database: MSigDB 2026.2.Mm, Mammalian Phenotype Ontology
Description: any structural anomaly of the arteries that carry oxygenated blood away from the heart to the body, as opposed to the pulmonary arteries, which carry deoxygenated blood to the lungs
Exact source: MP:0011655

Members (305):
Foxo1 Gm5544 Lmna Ptgis Plod1 Dnaaf3 Foxc1 Arid2 Pdzk1 Fnip1 Dnah5 Nrp1 Fuz Smyd3 Galnt3 Cert1 Klf15 Prrc2b Six1 Edn1 Rere Ccm2 Ermp1 Pepd Tbx1
Otulin Lefty1 Rgs2 Pierce1 Tfap2a Ssr2 Smad6 Cpe Ahr Foxc2 Sdhd Psme4 Cybb Ryr1 Tulp4 Dnm2 Chtop Slc2a10 Fam20a Gata5 Nodal Pitx2 Foxh1 Ift27 Tbc1d32
Col1a1 Phox2b Prrx1 Lpin1 Adamtsl2 Zic3 Rpgrip1l Kl Myo9a Hbegf Dnai1 Micu2 Des Nos2 Hey2 Lox Eng Egfr Amn Auts2 Poldip2 Zic2 Nphs2 Dll1 Smpd4
Nat8f5 1700067K01Rik Arhgap18 Fbln1 Flnb Mir204 Smarca4 Mks1 Lrp2 Mybphl Flna Acta2 Sh3pxd2a Fkbp10 Frem2 Ace Odad2 Atp7a Ndst1 Ramp2 Atg16l1 Vav2 Nprl3 Pth1r Acvrl1
Coro1c Dmxl2 Dnah11 Pdpn Abcc9 Daw1 S1pr1 Vangl2 Crk Pcdha9 Ltbp1 Drc1 Chrd Col5a1 Sufu Ece1 Cbx6 Tnf Gpc3 Eln Gla Atp11a Wt1 B9d2 Slc5a7
Mgrn1 Traf6 Patz1 Acadm Brd2 Enpp1 Klrb1 Invs Cyp11a1 Xrcc5 Col3a1 Dnaaf11 Ift140 Asb7 Cfap53 Flvcr2 Timp3 Aldh1a2 Adam19 Sox4 Adamts3 Lcat Kctd10 Hras Xpnpep1
Pcsk5 Egln3 Bmp5 Vav3 Crkl Wdr27 Sap130 Cfap45 Chd7 Foxj1 Kif7 Rrm2b Ank Tmem67 4933434E20Rik Fbn1 Morc2a Cxcr4 Col4a2 Mib1 Tgfbr2 Polb Tmbim1 P2rx4 Unk
Klf5 Ednra Krit1 Npr1 Foxm1 Klf2 Ddr1 Gata3 Plxnd1 Pax3 Tent5c Agtr1a Capza2 Smg9 Pigv Lama5 Spart Nox1 Hectd1 Gja5 Mus81 Trim45 Gata4 Eya1 Lsm1
Hoxd3 Ehbp1l1 Cul3 Atmin Thsd4 Gm5148 Fgf15 Mgp Shc1 Galnt1 Kat6a Gulo Cfc1 Megf8 Ripply3 Apoe Adcy9 Sec24b Hoxa1 Psph Hoxa3 Tab1 Pdgfb Tcf7l2 Trappc9
Qsox1 Fas Rxra Dhx35 Tdg Cplane1 Klk1 Foxe3 Cited2 Dynll1 Gas2l2 Oas1c Sema3c Klf3 Vegfa H13 Rala Ltbp4 Gbx2 Dll4 Tgfbr1 Actn2 Dnaaf4 Ren1 Kcnj8
Npat Hexim1 Matr3 Crim1 Tgfb2 Jun Cir1 F2r Csf2 Gja1 Tmem100 Efemp2 Rgs5 Hspb6 Bmpr2 Pde6b Kifbp Hspg2 Pdgfrb Cog6 Prdm1 Dync2h1 Mecom Prss12 Clcnkb
Nsun2 Ccdc39 Ap2b1 Sdc2 Lepr Idua Fbln5 Dnajb11 Zmynd11 Paxip1 Ptk2 Prmt7 Sgcd Adm Emilin1 Ephb4 Braf Il15 Cmip Agt Pkd1 Tll1 Pax9 Setd5 Atp2a2
Slit2 Mrtfb Baz1b Timp1 Chst11
